Organism: Homo sapiens
Source: Enrichr library Enrichr Submissions TF-Gene Coocurrence
Set type: genes that most often occur with a transcription factor in gene lists submitted by users
Resource: http://amp.pharm.mssm.edu/Enrichr

Genes (299):
ABCA1, ABCA13, ABCA4, ADAM12, ADARB2, ADGRB3, ADGRL3, ADGRV1, ADH7, AFF3, AGAP1, AHNAK, AKAP6, ANK1, ANK3, ANKS1B, AOX1, APOB, ASTN2, ATF3, AURKB, BHLHE40, BICC1, BMPR1B, C3,
CACNA1A, CACNA1C, CACNA1E, CACNA2D1, CADPS2, CCL2, CCN2, CD36, CD44, CDH1, CDH11, CDH13, CDH19, CDH23, CDH4, CDH6, CDKN1A, CELSR1, CFH, CFTR, CHD6, CLSTN2, CNTN5, CNTNAP2, COBL,
COL11A1, COL12A1, COL14A1, COL18A1, COL19A1, COL1A1, COL1A2, COL3A1, COL5A1, COL5A2, COL6A3, COLEC11, CP, CPA4, CPNE1, CREB5, CSMD1, CSMD3, CTNNA2, CTNNA3, CTNND2, CUBN, CXCL10, CYP21A2, DAB1,
DCC, DCDC2, DDC, DDR2, DLC1, DLG2, DMD, DNAH11, DNAH5, DNAH8, DNPEP, DOCK10, DPP10, DPP4, DPP6, DPYD, DPYSL2, DSCAM, DSP, DST, EGFR, EGR1, EHF, EPHA3, EPHA4,
EPHA6, EPHA7, ERBB4, ESR1, ESRRG, EYA1, F5, FANCA, FAT1, FAT3, FAT4, FBF1, FBN1, FBN2, FGFR1, FHIT, FLNB, FMN1, FMN2, FMO4, FN1, FRAS1, FREM2, FRMD4A, GDF15,
GLI3, GLIS3, GPC6, GRID1, GRID2, GRIK2, GRIN2A, HDAC9, HECA, HHAT, HMCN1, HOOK1, HOOK2, HYDIN, IGF1, IQGAP2, ITGA6, ITGB6, ITPR2, KALRN, KCNMA1, KCNQ5, KIAA1217, KIF26B, KLF12,
LAMA1, LAMA2, LAMA3, LAMA4, LAMC2, LGALS12, LGALS3, LHFPL3, LMO7, LOXL2, LPAR1, LPP, LRIG1, LRP1B, LRP2, LTBP1, MACROD2, MCC, MECOM, MEIS2, MGAM, MKI67, MME, MRTFA, MYO18B,
MYOF, MYOM2, NAV2, NBEA, NCAM1, NCKAP5, NCOA3, NEB, NEBL, NGEF, NIBAN1, NR3C2, NR5A2, NRG3, NRP2, NRXN1, NRXN3, NTM, NTRK2, PAH, PAPPA, PAPPA2, PARD3B, PBX1, PCDH15,
PCDH9, PCDHB16, PCDHGA5, PCLO, PDE4D, PDPK1, PDZD2, PDZRN3, PIEZO2, PIGR, PIK3C2G, PLXDC2, PLXNA2, POSTN, PPARGC1A, PRDM16, PREX2, PRG2, PRKCSH, PRKG1, PROM1, PROX1, PSD3, PSMA7, PTP4A3,
PTPRB, PTPRC, PTPRD, PTPRN2, PTPRT, PXDN, RBFOX1, RBMS3, RELN, RGS18, RIMS1, ROBO1, ROBO2, RORA, RUNX1, RYR1, RYR2, RYR3, SCN3A, SDK1, SEMA3C, SEMA5A, SEMA6A, SERPINB8, SERPINE2,
SETBP1, SGK1, SGK3, SHANK2, SLC4A4, SLC7A11, SLC8A1, SLCO3A1, SLIT2, SLIT3, SNTG1, SORBS2, SORCS2, SORL1, SOX5, SOX6, SPP1, SULF1, SULF2, SVEP1, SYNE1, SYNE2, SYT1, TENM1, TENM2,
TENM4, THBS1, THSD4, THSD7A, THSD7B, TINAGL1, TNC, TNS1, TRPM2, TSPAN8, TTN, UNC13C, USH2A, VAV3, VCAM1, VCAN, VEPH1, VIL1, VSIG2, WDR72, XDH, ZBTB20, ZFHX4, ZFPM2

Set: PKHD1
